Organism: Escherichia coli K-12
Source: Gene Ontology annotations
Aspect: biological process
Evidence codes: IDA direct assay; IEA electronic annotation; IMP mutant phenotype

Genes annotated directly (3):
- ffh (signal recognition particle protein component): acts upstream of or within, IMP PMID:1331806 | involved in, IEA
- ftsY (signal recognition particle receptor): involved in, IEA
- secA (protein translocation ATPase): involved in, IDA PMID:2170023; IDA PMID:28928132

Further genes annotated to more specific terms (3):
secE secG secY

GO term: protein targeting to membrane
The process of directing proteins towards a membrane, usually using signals contained within the protein.
Identifier: GO:0006612
Synonyms: protein membrane targeting; protein-membrane targeting
Parent terms: is a protein targeting; is a establishment of protein localization to membrane
Child terms with annotated genes: cotranslational protein targeting to membrane (5)
